ZBTB47 (zinc finger and BTB domain containing 47)
Homo sapiens, ChEA3 tissue library, muscle

Content: genes co-expressed with the factor in samples of this tissue

Co-expressed genes (300):
KIF1C, EEPD1, RXRA, IPO13, ARHGEF10L, KEAP1, RNF123, CAMK2B, FLII, KCNJ11, PACSIN3, MAPK12, NEURL1, TOM1, THRA, USP19, FBXO31, CBX7, AGPAT3, TCAP, DVL1, TFEB, WDTC1, CAND2, PEX5,
C19orf47, MAPT, MYADML2, PACS2, TCEA3, ZNF76, PPP6R2, PLPP7, POU6F1, ASB10, PARVB, SEMA4D, FBXW4, ASB16, DUSP26, PPP1R3F, MYH14, SYNPO, KCNJ12, HEXIM2, RPUSD4, TADA2B, ANKRD23, FOXO4, SLC25A42,
KCNA7, GUCD1, ALDH1L1, TBC1D17, ILRUN, COQ8A, HAGH, NT5C1A, SHISA4, PROB1, BIN1, RAD23A, PRKN, RGMA, FHOD1, PDK2, GAMT, MARCHF2, ART1, FYCO1, PLCD3, UBAC1, SPTBN4, CAMK2A, TRAPPC9,
NLRX1, ADSS1, UBE2D4, P2RY2, AKAP1, STIM1, FHL3, PLEKHM2, NFE2L1, SEMA6C, CRAT, DYRK1B, TNNT1, TRIP10, VPS4A, SCN4A, KANSL3, MYBPC2, TMEM38A, ANK1, PGPEP1L, TEF, CACNB1, ATP2B2, RORC,
RNF10, NOP9, LRRC20, STAT5B, MAF1, OGDH, BTBD6, RTN2, SCN1B, FEM1A, MAP3K10, RPL3L, MEF2D, KLHL30, CLUH, ATP2A1, ZNRF1, KBTBD12, PYGM, MYLK2, PERM1, FBXW5, SMTNL2, NOS1, NOL3,
LRRC14B, CACNG6, SMTNL1, LDHD, KCNS3, ARAF, CNKSR1, EEF1A2, MYOZ3, TMOD4, ACADS, NATD1, CACNA1S, CUEDC1, D2HGDH, MBP, GMPR, UBE3B, GYS1, CACNA2D3, CFAP46, PDE4A, NMNAT3, TRIM54, ACHE,
ARHGEF37, IMPA2, TNNI2, PHKG1, TTLL11, SH2B2, C10orf71, STK25, DUSP13B, TWF2, MACROD1, MYOZ1, COX6A2, EXOC3, FXYD1, OPTN, DCAF6, NUDCD3, RNF157, ENO3, SETD3, TRAK1, ST3GAL3, HJV, MKNK2,
SGCA, MLLT6, PEBP4, PGAM2, DEXI, DNASE1L1, MLXIP, ECSIT, RASA4B, AMIGO1, TNNC2, NFIX, ACADVL, DMTN, ESRRA, NFIC, MIEF2, ZNF592, GPR157, TNNT3, PNPLA7, DGLUCY, PRPF40B, TMEM143, DENND4B,
DUSP29, DOP1B, PRKAG3, PGM1, MAP2K3, TMEM94, MAST2, CLIC5, MAPKAPK3, GPD1, KLHL38, PPP1R1A, POLR3E, ME3, SPEG, JSRP1, GID4, HIF1AN, EHBP1L1, TMEM52, DNAJA3, PRKCQ, NR1H2, RAF1, CLCN4,
TRIM7, POLL, RASA4, HHATL, URGCP, ALKBH5, CHRNA10, STBD1, DUSP3, RNF31, RILP, SRPK3, ACSS2, CAMK2G, ZNF524, USP2, SLN, DHRS7C, CCDC69, CACNG1, PLCD4, CEP85, DGKZ, TESK1, SLC27A1,
CAMTA2, SLC29A2, CASQ1, KCTD2, LARGE1, FAM50B, PFKM, VWA7, HSPB8, SYNC, TPM2, RYR1, PADI2, CLCN1, SATB1, CORO6, KLHL34, MOB2, SLC2A4, SBK1, LMO1, KCNT1, GPT, PRPH2, STAC3,
ANKRD40, CASTOR3P, DCAF11, STIMATE, TACC2, OSBPL1A, ATG4D, TECR, MAOB, IDH2, PPM1J, PIP4K2B, DCAF8, SLC2A5, UBL4A, WI2-1896O14.1, C22orf39, MN1, COX7A1, ASB2, HDAC11, FASTK, TUBA8, TMCC2, FAM53B
